Organism: Macaca mulatta
Source: Gene Ontology annotations
Aspect: biological process
Evidence codes: IEA electronic annotation

Genes annotated directly: involved in, IEA (4):
DLG4, SHANK3, CNTNAP4, NMU

GO term: regulation of grooming behavior
Any process that modulates the frequency, rate or extent of grooming behavior.
Identifier: GO:2000821
Synonyms: regulation of grooming behaviour
Parent terms: is a regulation of behavior
Regulates: regulates grooming behavior
